Epiretinal membrane
Homo sapiens, Human Phenotype Ontology gene annotations

An epiretinal membrane is a thin sheet of fibrous tissue on the surface of the retina along the inner limiting membrane. It appears as a greyish semi-translucent avascular membrane over the internal limiting membrane (ILM) on the surface of the retina.

Identifier: HP:0100014
Synonyms: Cellophane maculopathy; Macular pucker; Premacular fibrosis; Surface wrinkling retinopathy
Parent terms: is a Macular thickening

Genes with this phenotype in their diseases (13):
- C1QTNF5 (C1q and TNF related 5): Late-onset retinal degeneration (ORPHA:67042, very rare)
- CTNNB1 (catenin beta 1): Familial exudative vitreoretinopathy (ORPHA:891, occasional)
- FZD4 (frizzled class receptor 4): Familial exudative vitreoretinopathy (ORPHA:891, occasional)
- HGSNAT (heparan-alpha-glucosaminide N-acetyltransferase): retinitis pigmentosa 73 (OMIM:616544, 1/6)
- HLA-A (major histocompatibility complex, class I, A): Birdshot chorioretinopathy (ORPHA:179, frequent)
- LRP5 (LDL receptor related protein 5): Familial exudative vitreoretinopathy (ORPHA:891, occasional)
- NDP (norrin cystine knot growth factor NDP): Familial exudative vitreoretinopathy (ORPHA:891, occasional)
- NF2 (NF2, moesin-ezrin-radixin like (MERLIN) tumor suppressor): Full NF2-related schwannomatosis (ORPHA:637, occasional); NF2-related schwannomatosis (OMIM:101000, 1/63)
- NLRP3 (NLR family pyrin domain containing 3): keratitis fugax hereditaria (OMIM:148200, 2/34)
- NOTCH3 (notch receptor 3): autosomal recessive cerebral arteriopathy with subcortical infarcts and leukoencephalopathy 1 (OMIM:621295, 1/11)
- TRNT1 (tRNA nucleotidyl transferase 1): retinitis pigmentosa and erythrocytic microcytosis (OMIM:616959)
- TSPAN12 (tetraspanin 12): Familial exudative vitreoretinopathy (ORPHA:891, occasional)
- ZNF408 (zinc finger protein 408): Familial exudative vitreoretinopathy (ORPHA:891, occasional)
